# nb4

Organism: Homo sapiens
Source: Harmonizome dataset GeneRIF Biological Term Annotations
Set type: biological term
Association: gene-biological term associations from literature-supported statements describing functions of genes
Measurement: association by literature curation

Genes (37):
AKT1 ANPEP BCL2 BCL2A1 BCL2L1 BIRC3 BIRC5 CCNE1 CD44 CDKN1B CSF2RB CUX1 CYP26A1 DMP1 DMTF1 EIF4EBP1 FAS FASLG HPRT1 ID1 IFIT3 IL3RA MAPK8 MYADM PMAIP1
PPP2CA PRAM1 PRNP PSMB1 PTGS2 SALL4 SIRT2 TGFB1 TGM2 TP73 WT1 XIAP
